BICR 10
Homo sapiens, Enrichr library DepMap CRISPR GeneDependency CellLines 2023

Set type: genes whose CRISPR knockout reduces the fitness of a cancer cell line
Resource: https://depmap.org/

Genes (525):
ZFP36L1 TTC19 EDDM3B TPRKB LPAR1 SLC38A11 USP19 COG4 LENG8 SRRM2 EIF1AY SOCS3 RHOA RPL21 TIPARP TIMM50 MLX SPRR1B MRPL16 RPL23A FAM222B SEC23IP DUXA PRRC2A ADAM11
KRTAP17-1 LEMD2 RPL6 PKN2 RHOG COASY BET1 ADSS2 KRT8 RNF11 CDC25B EIF5B TMEM11 MRPL40 RBM18 FANCM UBE2S PRKRIP1 HK2 DPH1 STK3 GPBP1L1 CNPY2 BRD2 SMG1
AKR1B15 TBC1D10C NFKBIE GPATCH1 AJM1 HAT1 KLF16 BLTP2 ANKRD31 BMPR1A SPNS1 EMC4 EIF4ENIF1 MPRIP AZGP1 SLC25A5 HSP90AB1 WDR26 SLC35B2 CCND3 BBLN LCE2C PQBP1 GRAP FLII
DRG2 SRSF4 TAF1D CHTF8 TUBG2 POLQ TSPAN31 POM121 FLCN CHTOP CIT CORO6 LGALS9 CEP350 TBC1D28 TWF1 HAPSTR1 PIGC KCNC1 ATAD5 RCOR2 SETX PIAS1 RABGEF1 CCDC144A
SCYL1 PDCD5 CFDP1 POLR1G GATAD1 MRPL3 SLC9A1 ZNF217 TRMT61A MRPL24 C17orf75 DDA1 FBXO42 RAPGEF6 HEMK2 SLC39A10 RIC8A ZFP36L2 AKTIP EMB UBA5 RNF181 EDF1 MRPS18B GRN
GFM1 DDX1 KRTAP4-9 PSME2 PABIR1 ASCC3 CDRT15 RRP36 MRPS27 KCTD10 MRPS2 RPS2 IMPDH2 HS2ST1 KRTAP5-3 BAZ1B CHP1 MED10 NCKAP1 UTP14A LENEP ASPM STARD7 KBTBD4 FCGR1A
EXTL2 ASIP KRTAP5-1 TACC3 QRICH1 PUM2 YWHAZ REST ABHD11 KRTAP21-1 PYM1 ARID2 RAB1A UNC45A NUP37 PPA2 CDC25A NAA35 ORC2 GJC3 PLEKHM1 ZNF468 KDM8 CNEP1R1 THAP12
CCDC12 ADAT3 CAPRIN1 ARMC10 NWD1 MYG1 MYL6 KLHL11 NDE1 APEX1 ACTN1 CCDC51 RNF40 PNISR BARD1 DDX19A TNPO1 PTTG1 KRT14 MAPKAP1 CRYBA1 HEXIM1 ZNF593 RNASEH2C NPEPPS
BECN1 RPSA SLMAP TRAPPC13 AIFM1 TBX1 TUBB4B UNC50 KRIT1 COG2 C1QBP BIRC6 METTL17 HNF1B NUP188 MCPH1 SETD2 FANCA SPMAP1 LAMTOR4 NAA30 WDR36 KRTAP9-3 EDC4 RFC1
LUC7L2 TCERG1 LSM12 COA3 MPHOSPH8 MCIDAS CHTF18 ZRANB2 EEF1AKMT3 HECTD1 PNKP INTS15 MED19 TSGA10IP RAD51B CYFIP1 NKAPD1 CDK6 LIN28B FGFR1 LIAS GPI EXOC4 MCMBP BRD7
BSG EGLN1 SNRPA PIGH RSAD1 ITGB5 RPL36A CDCA2 FMNL1 ASB6 TYW1B BRI3 NCOR1 SNRPD3 PARS2 AVPR1A RICTOR ANKRD11 FOXK1 EFR3A BRAP BRCA1 RRN3 KMT2D MTIF2
POLR3D PEBP1 MRPL19 SEC11A MYO15A SFTA2 PSTK CENPF BCAR1 CFAP57 CMIP MRPS28 RPL35A CADM4 PTK2 TRIM9 MSL1 PALB2 NSUN4 LLPH ZNF143 TMEM167A USP1 LAGE3 TAS2R46
DPH2 MRPS25 LIN7C UFM1 IWS1 RELA TLN1 PRDM10 RMND5A MDH2 RCC1L SLC16A3 UFC1 KRTAP10-9 PRRC2C REV3L UAP1 RPL7L1 HSD17B12 YTHDF2 ESCO2 ZFX MDM2 NIT2 CTDNEP1
DDN CLCC1 LMNA LIG1 XYLT2 YEATS2 HIF1AN GON4L HUS1 TMEM201 RPRD2 MOGS PFDN4 NSMCE2 AGAP2 PIK3R4 WWTR1 RBM33 SREBF1 METTL1 VPS52 SEPHS2 INHBE CBLL1 AP4S1
MEAF6 INTS10 PDE12 PHF12 TEAD1 VPS4A CAB39 RNASE3 MED7 CCDC43 WASHC2C E2F3 TAPT1 MATN1 CUL2 CDS2 UBR5 AARS2 LIN54 GID4 CAND1 DNLZ FGFR1OP2 NFATC2IP RRAGC
UCHL5 TSPYL5 C16orf86 ITGAV TRMT6 NUP35 ENO1 DRAP1 TRMT10C EAF1 NSMCE1 AP3M2 PTCD1 EEFSEC EARS2 EXTL3 ZC3H13 MRPL14 THOC6 PPP1CC EEF1A1 KRAS UFL1 SNRNP48 ZZZ3
MAPRE1 FAR2 COG6 UBE2H YAP1 WARS2 CHMP1A MRPL15 NR2C2AP NSUN5 TADA2A RBM15 ARPC2 LAMTOR1 PIGL SPAG9 SGO2 FZR1 FERMT2 ATXN10 BTBD10 MRPS35 SPECC1L MAP1LC3B2 SVBP
RPL13A ODF1 SFTPB PDE4D RARS2 WDR70 SPAG5 ORC3 TLCD1 EXOC8 RPS10 MBTPS2 ICE2 DCTN1 TUBB2B INTS4 LENG1 MIX23 ZFC3H1 TSEN34 PEF1 PTPN1 CAMLG ARL6IP6 SUMO2
VPS29 H1-2 PPP2R2A UBA6 RAB6A RABIF YWHAG LMNB1 NIPA2 CITED4 COP1 LIN37 MTERF3 ERAL1 SUCLA2 ELMOD3 COXFA4 JPH4 MTFMT STK40 F2R INTS14 FAAP24 RNF149 SLX9
DMRTB1 MYO1H SCAF11 CSF3R NFE2L2 GTSE1 SCG5 ARHGAP11A SLC6A8 AQP7 EPOP MAEA POLR2M LIN9 ARID4B SLC25A28 STAG2 MEIOC NASP KNTC1 MRPL18 WDR48 PDCL PTP4A2 RRAGA
SHLD2 PIK3CA TMEM127 H3C4 RANBP1 NIPBL UXS1 RSPH9 EXT1 PAQR8 RPL15 NCDN CD2BP2 UBIAD1 SOWAHC VCL NDUFB1 ALKBH5 GLRX3 HNRNPA1L2 ITM2B TSC22D2 CEP97 SEPSECS TIAL1
